microRNA set: mmu05210 Colorectal cancer
Species: Mus musculus
Database: miEAA, miRWalk Pathways mature

microRNAs (59):
mmu-miR-140-5p mmu-miR-124-3p mmu-miR-362-5p mmu-miR-149-5p mmu-miR-541-5p mmu-miR-449a-5p mmu-let-7b-5p mmu-miR-1a-3p mmu-miR-181b-5p mmu-miR-23b-3p mmu-miR-136-5p mmu-miR-455-3p mmu-miR-219a-5p mmu-miR-19b-3p mmu-miR-181a-1-3p mmu-miR-155-5p mmu-miR-200a-3p mmu-miR-20a-5p mmu-miR-184-3p mmu-miR-31-5p mmu-miR-758-3p mmu-miR-122-5p mmu-miR-497a-5p mmu-miR-93-5p mmu-miR-301b-3p
mmu-miR-425-5p mmu-miR-709 mmu-miR-145a-5p mmu-miR-451a mmu-miR-297a-5p mmu-miR-17-5p mmu-miR-223-3p mmu-miR-9-5p mmu-miR-24-3p mmu-miR-340-5p mmu-miR-133a-3p mmu-miR-7b-5p mmu-miR-34c-5p mmu-miR-503-5p mmu-miR-106b-5p mmu-miR-181a-5p mmu-miR-30e-5p mmu-miR-195a-5p mmu-miR-126a-3p mmu-miR-194-5p mmu-miR-324-3p mmu-miR-26b-5p mmu-let-7c-5p mmu-miR-210-3p mmu-miR-15a-5p
mmu-miR-101a-3p mmu-miR-18a-5p mmu-miR-34a-5p mmu-miR-30a-5p mmu-miR-29b-3p mmu-miR-16-5p mmu-miR-27b-3p mmu-mir-29a mmu-miR-26a-5p
